chr6 cox hap2
Homo sapiens, Enrichr library Chromosome Location hg19

Set type: genes lying in a chromosome band
Resource: http://hgdownload.cse.ucsc.edu/downloads.html

Genes (235):
ABCF1, ABHD16A, AGER, AGPAT1, AIF1, APOM, ATAT1, ATF6B, ATP6V1G2, ATP6V1G2-DDX39B, B3GALT4, BAG6, BRD2, BTNL2, C2, C2-AS1, C4A, C4B, C4B_2, C6orf136, C6orf15, C6orf47, CCHCR1, CDSN, CFB,
CLIC1, COL11A2, CSNK2B, CYP21A1P, CYP21A2, DAXX, DDAH2, DDR1, DDX39B, DDX39B-AS1, DHX16, DXO, EGFL8, EHMT2, FKBPL, FLOT1, GABBR1, GNL1, GPANK1, GPSM3, GPX5, GTF2H4, HCG14, HCG15, HCG17,
HCG18, HCG20, HCG21, HCG22, HCG23, HCG24, HCG25, HCG26, HCG27, HCG4, HCG4B, HCG9, HCP5, HCP5B, HLA-A, HLA-B, HLA-C, HLA-DMA, HLA-DMB, HLA-DOA, HLA-DOB, HLA-DPA1, HLA-DPB1, HLA-DPB2, HLA-DQA2,
HLA-DQB1, HLA-DQB1-AS1, HLA-DQB2, HLA-DRA, HLA-DRB1, HLA-DRB3, HLA-DRB6, HLA-E, HLA-F, HLA-F-AS1, HLA-G, HLA-H, HLA-J, HLA-L, HSD17B8, HSPA1A, HSPA1B, HSPA1L, IER3, IFITM4P, LINC00243, LINC00533, LINC01015, LINC01149, LINC01556,
LINC01623, LOC100129636, LOC100294145, LOC100507547, LOC101929006, LOC101929163, LOC105375014, LOC554223, LSM2, LST1, LTA, LTB, LY6G5B, LY6G5C, LY6G6C, LY6G6D, LY6G6E, LY6G6F, MAS1L, MCCD1, MDC1, MDC1-AS1, MICA, MICB, MIR1234,
MIR1236, MIR219A1, MIR3135B, MIR4640, MIR4646, MIR6721, MIR6832, MIR6833, MIR6834, MIR6873, MIR6891, MIR877, MOG, MPIG6B, MRPS18B, MSH5, MSH5-SAPCD1, MUC21, MUC22, MUCL3, NCR3, NELFE, NEU1, NFKBIL1, NOTCH4,
NRM, OR10C1, OR11A1, OR12D1, OR12D2, OR12D3, OR14J1, OR2B3, OR2H1, OR2H2, OR2J1, OR2J2, OR2J3, OR2W1, OR5V1, PBX2, PFDN6, POLR1H, POLR1HASP, POU5F1, PPP1R10, PPP1R11, PPP1R18, PPT2, PPT2-EGFL8,
PRR3, PRRC2A, PRRT1, PSMB8, PSMB8-AS1, PSMB9, PSORS1C1, PSORS1C2, PSORS1C3, RGL2, RING1, RNF39, RNF5, RNF5P1, RPP21, RPS18, RXRB, SAPCD1, SAPCD1-AS1, SCAND3, SFTA2, SKIC2, SLC39A7, SLC44A4, SNHG32,
SNORA38, SNORD117, SNORD32B, SNORD48, SNORD52, SNORD84, TAP1, TAP2, TAPBP, TCF19, TNF, TNXA, TNXB, TRIM10, TRIM15, TRIM26, TRIM27, TRIM31, TRIM31-AS1, TRIM39, TRIM39-RPP21, TRIM40, TSBP1, TUBB, UBD,
VARS1, VARS2, VPS52, VWA7, WDR46, WHR1, ZBTB12, ZBTB22, ZFP57, ZNF311
